Organism: Homo sapiens
Source: Enrichr library BioPlex 2017
Set type: proteins that physically interact with the named protein or belong to its complex
Resource: http://bioplex.hms.harvard.edu/

Genes (14):
CDK15, DNAAF19, EDC3, FCF1, FTH1, GMCL1, ITGA9, L2HGDH, OR6C70, SUSD3, TBC1D22B, TNFRSF19, UGT1A10, ZSCAN20

Gene set: KLK10
